# NCIH196 LUNG TenPx19

Organism: Homo sapiens
Source: Enrichr library CCLE Proteomics 2020
Set type: proteins with high abundance in a cell line or tissue by mass spectrometry
Resource: https://portals.broadinstitute.org/ccle

Genes (705):
AASS, ABCA13, ABCC6, ABCD1, ABHD12, ABHD14A, ABHD16A, ACAP3, ACBD5, ACOT2, ACSS1, ACSS3, ACTBL2, ADAMTS15, ADCY9, ADD3, AFAP1L1, AGPAT1, AGTRAP, AIDA, AIFM2, ALX1, AMFR, ANKRD20A1, ANKRD26,
AP1S2, AP2A1, AP2M1, AP5B1, APBB1, APOC1, APOL3, ARHGAP31, ARHGAP5, ARHGAP6, ARHGEF17, ARIH2, ARL4A, ARL5A, ARL8A, ARL8B, ARMC8, ARRDC3, AS3MT, ATF6B, ATL1, ATP11B, ATP2A2, ATP2B1, ATP2B4,
ATP6V1G2, ATP8B3, ATP9A, ATPSCKMT, AZI2, B2M, B3GALNT1, B3GLCT, B3GNT9, B4GALNT1, B4GALT4, BACE1, BAZ1B, BGN, BLTP3B, BMP1, BRF2, BST2, C1GALT1, C1GALT1C1, C1orf198, C1QTNF6, CAMLG, CAMSAP2, CASP1,
CBX6, CCDC66, CCNY, CCP110, CD36, CD47, CD58, CD99, CDAN1, CDH10, CDK16, CDX1, CENPI, CENPQ, CEP15, CEP162, CEP290, CEP41, CEP97, CFAP410, CHIC2, CHN1, CHPF, CHST14, CHST3,
CHSY1, CKAP4, CLCN6, CLN6, CLPTM1L, CMPK2, CNN1, CNTRL, COL14A1, COL1A1, COL1A2, COL3A1, COL5A1, COL6A3, COLGALT2, COMMD2, COPZ2, COQ10A, CPQ, CROT, CRTAP, CRYAB, CSGALNACT2, CSRP2, CT47A1,
CTHRC1, CTSG, CUL2, CUL7, CUL9, CYB5R3, CYBRD1, CYFIP2, DAB2, DAD1, DCAF11, DCAF12, DCLRE1C, DCN, DDR2, DDX24, DDX60, DDX60L, DENND1B, DENND2B, DENND4B, DESI2, DGKB, DHRS1, DHX58,
DIPK1A, DISC1, DNAH12, DNAJC13, DOK1, DPYSL3, DSTYK, DTNA, DTX3L, DVL3, DYRK1A, ECM1, EDEM3, EEFSEC, EEIG2, EIF2AK2, ELOVL4, EMILIN1, ENPEP, ERC1, ERG28, EVA1A, EXTL2, F2R, FABP3,
FAM120C, FAM20B, FAM8A1, FANCA, FANCE, FAP, FBLN2, FBN2, FBXO7, FBXW8, FHL1, FHL3, FILIP1, FIRRM, FKBP7, FLOT1, FLOT2, FLRT2, FMO3, FMO4, FN1, FOXC1, FRMD4B, FRMD5, FSBP,
FYN, FZD1, GAA, GALNT16, GBP1, GBP2, GGT5, GGT7, GHDC, GJC1, GLI3, GLIPR2, GLIS3, GNA11, GNA12, GNA13, GNAQ, GNAS, GORAB, GPAA1, GPC4, GPX8, GSTM1, GSTM2, GSTM4,
GSTT2, GTPBP1, GUCY1A1, GUCY2C, GUSB, GYPC, H1-2, H1-3, H1-6, H2AZ2, H3-3A, H3C1, H4C1, H6PD, HACD2, HCFC2, HDAC6, HDAC9, HEATR5A, HECA, HELB, HLA-B, HLA-C, HLA-F, HMCN1,
HNMT, HOXC11, HSD17B11, HSP90B1, HSPB8, HTRA1, IBTK, ICMT, IDH2, IFI16, IFI44, IFI44L, IFIT1, IFITM3, IFT122, IGFBP4, IGFBP7, IL1R1, ILRUN, INSIG2, IPO13, IPO9, IRF9, IRX3, ITFG1,
ITGA1, ITGA11, ITGA7, ITGB5, ITPR1, JAM2, JDP2, JOSD1, JPH2, KAT5, KCNV2, KCTD12, KCTD8, KDM4A, KIAA2013, KIF14, KIF5A, KIF5B, KLF13, KLHL5, LAMA4, LAMB1, LATS2, LCP1, LDB1,
LEPROTL1, LGALS9, LGMN, LGR4, LHFPL2, LIMS2, LIPG, LMBRD2, LMOD1, LOXL1, LPGAT1, LRP10, LRP12, LRRC15, LRRC17, LRRC31, LRRC8B, LTAP1, LTBP1, LUM, LVRN, LY96, LYRM9, MAGEB1, MAGEB4,
MAGT1, MAN1A2, MAN2A1, MAN2A2, MAP1A, MAP2K5, MAPK7, MARCKS, MBD4, MCOLN1, MCUB, MDFIC, ME1, MED13L, MEP1A, MFHAS1, MFSD11, MFSD6, MGARP, MGAT2, MGP, MID1, MID2, MIS12, MLF1,
MMP14, MMP2, MOSPD2, MPC1, MRC2, MSL3, MSMO1, MSRB2, MTCH1, MTCL2, MTMR4, MTMR9, MTNAP1, MTSS2, MX1, MX2, MYCBP2, MYH10, NAGLU, NAV1, NCAPG2, NCR3LG1, NELL1, NFATC4, NFIA,
NFIC, NFIX, NIBAN1, NID1, NIN, NKAPD1, NNT, NPLOC4, NRBP2, NRM, NUCB2, NUF2, NXF2, OAS2, OAS3, OLFML2A, OLFML3, OPTN, OSBPL11, OSBPL5, P4HA2, PACS2, PAIP1, PALM2AKAP2, PALMD,
PAPLN, PARP12, PARP14, PARP2, PARP9, PBX3, PCDH10, PCDH18, PCDH20, PCDHB13, PCDHGA10, PCDHGB2, PCGF1, PCIF1, PCOLCE, PCYOX1L, PCYT2, PDGFRB, PDIA4, PDIA5, PDZD2, PEAK1, PER2, PEX12, PGAP1,
PGAP4, PGM1, PHF13, PI4K2B, PI4KA, PIGO, PIK3CA, PIMREG, PIP4K2A, PIP4K2B, PIP4P1, PIP4P2, PIP5K1C, PIWIL2, PKD1, PKM, PKN3, PLCB2, PLCH1, PLCXD1, PLD1, PLEKHA4, PLIN4, PLOD2, PLXNA2,
PLXND1, PNMA1, POGLUT2, POMGNT1, POMT1, POSTN, PPP1R12B, PPP2R3C, PPP2R5D, PRAF2, PRC1, PRKACA, PRKACB, PRKCE, PRKG1, PRRG1, PRTFDC1, PSAPL1, PTGFRN, PTN, PTPN9, PXDC1, PXDN, PYROXD2, RAB12,
RAB18, RAB23, RAB27A, RAB29, RAB30, RAB33A, RAB33B, RAB3IL1, RAB4B, RAB7A, RAF1, RAPGEF1, RARA, RASA4, RASSF2, RBMY1B, RDH11, RECK, REEP4, REM1, RGMB, RGP1, RHEB, RHOT1, RMDN2,
RNF11, RNF17, RNF5, RPL14, RRAGB, RRAGC, RRAGD, RRBP1, RTN3, RUSC1, RWDD2B, RXRB, SAV1, SBF2, SBSPON, SC5D, SCAMP3, SCAPER, SCARF2, SCCPDH, SCD5, SCNN1B, SDC2, SEC11A, SEC22A,
SEC23A, SEC24D, SECTM1, SEL1L, SELENOK, SELENOT, SEMA3F, SEPTIN5, SERPINH1, SESTD1, SFMBT1, SGSM2, SHISA4, SIK2, SKP2, SLC12A7, SLC12A9, SLC16A7, SLC17A5, SLC1A4, SLC22A23, SLC25A25, SLC25A40, SLC25A44, SLC25A46,
SLC27A3, SLC2A8, SLC30A7, SLC33A1, SLC71A1, SLC71A2, SLC8A1, SLCO3A1, SLMAP, SLX4IP, SMARCA2, SMARCD3, SMIM7, SMTNL1, SNAI2, SNCA, SNTA1, SNTB2, SNX13, SNX18, SOCS2, SORBS3, SPAG17, SPANXA1, SPCS2,
SPCS3, SPEG, SPG11, SPPL2A, SPX, SRPK2, SSX1, SSX2, ST6GALNAC2, STAG1, STAG2, STAG3, STAT1, STAT2, STBD1, STING1, STON2, STT3B, STX16, STXBP6, SULF2, SULT1B1, SUN1, SURF4, SV2A,
SYNC, SYNE2, SYNE3, SYNPO, SYNPO2, SYVN1, TAGLN, TAP1, TAPBP, TAPBPL, TAPT1, TBC1D1, TBC1D25, TBC1D31, TBC1D7, TBK1, TBL2, TBX18, TCEA2, TEC, TEX9, TGFB1, TGFB3, TGIF2LX, THSD4,
TLL2, TLNRD1, TM9SF1, TMEM101, TMEM106A, TMEM143, TMEM167B, TMEM179B, TMEM201, TMEM230, TMEM9, TMEM97, TMT1A, TMTC3, TMX4, TNNI3K, TNS2, TOR1A, TP53I11, TPRA1, TPST1, TRAK2, TRERF1, TREX1, TRIM22,
TRIM36, TRIM38, TRIM6-TRIM34, TRPC6, TSHZ1, TSPOAP1, TTC13, TTC17, TTC39B, TTC7B, TUT1, UBA7, UBXN8, UCKL1, UFD1, UGGT2, UGP2, USP13, USP46, UTRN, VAMP2, VAMP4, VAMP5, VASN, VCAM1,
VCAN, VEGFC, VPS13C, VPS26C, WLS, WWC3, XAF1, XIRP2, XRN1, ZBTB20, ZBTB41, ZCCHC4, ZDHHC17, ZFYVE26, ZKSCAN4, ZMYND11, ZNF219, ZNF22, ZNF302, ZNF367, ZNF521, ZNF587, ZNF618, ZNF66, ZNF672,
ZNF888, ZNF93, ZSCAN26, ZSCAN5A, ZSCAN9
